# descending colon cancer

Organism: Rattus norvegicus
Source: Alliance of Genome Resources disease annotations
Evidence codes: IEA electronic annotation

Associated genes (1):
- Kdm5c (lysine demethylase 5C): implicated via orthology, IEA based on KDM5C (Hsa)

Identifier: DOID:12190
Synonyms: Ca descending colon; malignant neoplasm of left colon; malignant tumor of descending colon
Parent terms: is a colon cancer
